Organism: Homo sapiens
Source: GenCC gene-disease validity submissions

Genes (1):
- TP53 (tumor protein p53): supportive (autosomal dominant, Orphanet) PMID:21445348

Disease: choroid plexus carcinoma
Identifier: MONDO:0016718
